mannosyl-oligosaccharide 1,3-1,6-alpha-mannosidase activity
Arabidopsis thaliana, Gene Ontology annotations

Catalysis of the hydrolysis of the terminal (1->3)- and (1->6)-linked alpha-D-mannose residues in the mannosyl-oligosaccharide Man(5)(GlcNAc)(3).

Identifier: GO:0004572
Synonyms: mannosyl-oligosaccharide (1->3)-(1->6)-alpha-mannosidase activity; mannosyl-oligosaccharide (1->3,6)-alpha-mannosidase activity; mannosyl-oligosaccharide (1->3/6)-alpha-mannosidase activity
Parent terms: is a mannosyl-oligosaccharide mannosidase activity
Aspect: molecular function
Evidence codes: EXP inferred from experiment; IEA electronic annotation

Genes annotated directly (1):
- GMII (golgi alpha-mannosidase II): enables, EXP PMID:16460512; IEA
